# mRNA cis splicing, via spliceosome

Organism: Drosophila melanogaster
Source: Gene Ontology annotations
Aspect: biological process
Evidence codes: IBA biological aspect of ancestor; IDA direct assay; IEA electronic annotation

The joining together, after removal of an intervening sequence composed of one or more introns, of two segments of the same RNA molecule via spliceosomal catalysis to produce an mRNA composed only of exon sequences that all came from the same primary transcript.

Genes annotated directly (2):
- Rbp1 (RNA-binding protein 1): involved in, IDA PMID:1340470
- Sf3a1 (Splicing factor 3a subunit 1): involved in, IEA; IBA

Genes annotated directly: involved in, IBA (17):
- noi (noisette)
- CG12343 (uncharacterized protein)
- SF1 (Splicing factor 1)
- CG8435 (uncharacterized protein)
- CG5986 (uncharacterized protein)
- BCAS2 (BCAS2)
- U4-U6-60K (U4-U6 small nuclear riboprotein factor 60K)
- icln (icln)
- c12.1 (c12.1)
- Slu7 (Slu7)
- cactin (cactin)
- Sf3b1 (Splicing factor 3b subunit 1)
- CG15084 (uncharacterized protein)
- CG6686 (uncharacterized protein)
- Prp8 (pre-mRNA processing factor 8)
- ncm (nucampholin)
- CG12320 (uncharacterized protein)

Genes annotated directly: involved in, IEA (4):
- Cbp20 (cap binding protein 20)
- Spf45 (Spf45)
- Prp4k (Pre-mRNA processing factor 4 kinase)
- Prp40 (pre-mRNA processing factor 40)

Further genes annotated to more specific terms (11):
- Prp39 (pre-mRNA processing factor 39)
- snRNA:U11 (small nuclear RNA U11)
- snRNA:U1:21D (small nuclear RNA U1 at 21D)
- snRNA:U1:82Eb (small nuclear RNA U1 at 82Eb)
- snRNA:U1:95Ca (small nuclear RNA U1 at 95C a)
- snRNA:U1:95Cb (small nuclear RNA U1 at 95C b)
- snRNA:U1:95Cc (small nuclear RNA U1 at 95C c)
- snRNA:U4atac (small nuclear RNA U4atac)
- snRNA:U6atac (small nuclear RNA U6atac)
- snRNP-U1-C (small ribonucleoprotein particle U1 subunit C)
- su(w[a]) (suppressor of white-apricot)

Identifier: GO:0045292
Synonyms: nuclear mRNA cis splicing, via spliceosome
Parent terms: is a mRNA splicing, via spliceosome
Child terms with annotated genes: mRNA 5'-splice site recognition (11)
